Organism: Homo sapiens
Source: Harmonizome dataset PFOCR Pathway Figure Associations 2024
Set type: pathway
Association: protein-pathway associations extracted from figures in published literature
Measurement: association by literature curation

Genes (20):
- IRS1 (insulin receptor substrate 1)
- ATF4 (activating transcription factor 4)
- JAK1 (Janus kinase 1)
- PAK1 (p21 (RAC1) activated kinase 1)
- ATF1 (activating transcription factor 1)
- GRB2 (growth factor receptor bound protein 2)
- NLK (nemo like kinase)
- SRC (SRC proto-oncogene, non-receptor tyrosine kinase)
- AKT1 (AKT serine/threonine kinase 1)
- EGF (epidermal growth factor)
- JAK2 (Janus kinase 2)
- STAT2 (signal transducer and activator of transcription 2)
- GATA3 (GATA binding protein 3)
- STAT3 (signal transducer and activator of transcription 3)
- FOXO4 (forkhead box O4)
- INSR (insulin receptor)
- TRAF6 (TNF receptor associated factor 6)
- IGF2 (insulin like growth factor 2)
- ADAM10 (ADAM metallopeptidase domain 10)
- PDK1 (pyruvate dehydrogenase kinase 1)

Gene list: PMC3065454__F8
Advanced Computational Biology Methods Identify Molecular Switches for Malignancy in an EGF Mouse Model of Liver Cancer (Pathway Figure Optical Character Recognition, )
Study: PMC3065454
Link: https://pfocr.wikipathways.org/figures/PMC3065454__F8.html
